Organism: Homo sapiens
Source: miEAA, miRBase Seed family mature

microRNAs (2):
- hsa-miR-9983-3p
- hsa-miR-129-5p

microRNA set: UUUUUGC
